Glycinergic amacrine cells, Retina
Mus musculus, singleCellBase

Papers: Forward genetic analysis using OCT screening identifies Sfxn3 mutations leading to progressive outer retinal degeneration in mice
Tissue: Retina

Markers, PMID 32457148 (1):
- Slc6a9 (solute carrier family 6 (neurotransmitter transporter, glycine), member 9)
